Organism: Sus scrofa
Source: Gene Ontology annotations
Aspect: biological process
Evidence codes: IBA biological aspect of ancestor; IEA electronic annotation

Genes annotated directly (2):
- STPG4 (sperm-tail PG-rich repeat containing 4): involved in, IBA; IEA
- TET3 (tet methylcytosine dioxygenase 3): involved in, IEA

GO term: epigenetic programing of male pronucleus
The global programming of epigenetic modifications in the male pronucleus of the newly fertilized zygote. The most major change in the paternal genome is DNA demethylation, which takes place before the first cell division.
Identifier: GO:0044727
Synonyms: epigenetic reprograming of male pronucleus; epigenetic reprograming of paternal genome in zygote
Parent terms: is a epigenetic programming in the zygotic pronuclei
